Organism: Caenorhabditis elegans
Source: WormBase phenotype annotations

Genes whose perturbation gives this phenotype (1):
- lin-39 (Homeobox protein lin-39): (allele) WBPaper00001768

Phenotype: ectopic apoptosis
Apoptosis occurs in cells or cell types that do not undergo apoptosis in controls.
Identifier: WBPhenotype:0002610
Parent terms: is a apoptosis variant
